# mitotic telomere maintenance via semi-conservative replication (GO:1902990)

Organism: Homo sapiens
Source: miEAA, GO Annotations indirect mature

microRNAs (69):
- hsa-let-7a-5p
- hsa-let-7b-5p
- hsa-let-7c-5p
- hsa-let-7d-5p
- hsa-let-7e-5p
- hsa-let-7f-5p
- hsa-let-7g-5p
- hsa-let-7i-5p
- hsa-miR-1199-3p
- hsa-miR-124-3p
- hsa-miR-16-1-3p
- hsa-miR-18a-3p
- hsa-miR-18a-5p
- hsa-miR-18b-3p
- hsa-miR-193b-3p
- hsa-miR-202-3p
- hsa-miR-222-5p
- hsa-miR-24-3p
- hsa-miR-26b-5p
- hsa-miR-30a-5p
- hsa-miR-3157-3p
- hsa-miR-3178
- hsa-miR-3613-3p
- hsa-miR-374c-3p
- hsa-miR-3929
- hsa-miR-4284
- hsa-miR-4458
- hsa-miR-4478
- hsa-miR-4486
- hsa-miR-4500
- hsa-miR-4642
- hsa-miR-4649-5p
- hsa-miR-4684-5p
- hsa-miR-4720-5p
- hsa-miR-4728-3p
- hsa-miR-4793-3p
- hsa-miR-4799-3p
- hsa-miR-485-5p
- hsa-miR-5002-5p
- hsa-miR-508-5p
- hsa-miR-542-3p
- hsa-miR-548an
- hsa-miR-548c-3p
- hsa-miR-548u
- hsa-miR-5580-3p
- hsa-miR-5580-5p
- hsa-miR-5588-5p
- hsa-miR-615-3p
- hsa-miR-6499-5p
- hsa-miR-6512-3p
- hsa-miR-661
- hsa-miR-665
- hsa-miR-6720-5p
- hsa-miR-6729-5p
- hsa-miR-6849-3p
- hsa-miR-6866-5p
- hsa-miR-6884-5p
- hsa-miR-6888-5p
- hsa-miR-7160-5p
- hsa-miR-7161-5p
- hsa-miR-7162-3p
- hsa-miR-766-3p
- hsa-miR-7703
- hsa-miR-7855-5p
- hsa-miR-7977
- hsa-miR-8087
- hsa-miR-877-5p
- hsa-miR-939-3p
- hsa-miR-98-5p
